Organism: Homo sapiens
Source: Enrichr library Cancer Cell Line Encyclopedia
Set type: genes highly expressed in a cancer cell line relative to other lines
Resource: https://portals.broadinstitute.org/ccle/home

Genes (51):
AGPAT2, ALPP, ARHGEF25, BTBD16, C11orf86, CALHM3, CCDC87, DUSP9, EFNB3, EGFL7, ELOVL3, FABP4, GATA5, GHSR, GLP2R, HDHD5-AS1, HRCT1, IL36A, KCNIP3, KCNJ9, KCNQ2, KDM1A, KRT14, KRT71, KRT81,
LOC100506271, LOC643650, M1, M1AP, MAL, MGC27382, MMP11, MMP19, NKX2-3, PHOSPHO1, POU5F1P3, PPFIA4, PSORS1C3, PTGIS, RABL6, RAC3, RSPO4, SCARNA17, SEC14L4, SLC1A6, SPINK6, TMEM74B, TNFRSF18, TNFSF9, ULBP3,
ZNF280A

Gene list: EFO27 OVARY
